Organism: Gallus gallus
Source: Gene Ontology annotations
Aspect: biological process
Evidence codes: IBA biological aspect of ancestor; IEA electronic annotation; ISS sequence or structural similarity

Genes annotated directly (5):
- BBOX1 (gamma-butyrobetaine hydroxylase 1): involved in, IEA; IBA
- SLC25A47 (solute carrier family 25 member 47): involved in, IEA
- LOC121108947 (medium-chain specific acyl-CoA dehydrogenase, mitochondrial): involved in, IEA
- TMLHE (trimethyllysine hydroxylase, epsilon): involved in, IEA; ISS; IBA
- ALDH9A1 (aldehyde dehydrogenase 9 family member A1): involved in, IBA; IEA

GO term: carnitine biosynthetic process
The chemical reactions and pathways resulting in the formation of carnitine (hydroxy-trimethyl aminobutyric acid), a compound that participates in the transfer of acyl groups across the inner mitochondrial membrane.
Identifier: GO:0045329
Synonyms: carnitine anabolism; carnitine biosynthesis; carnitine formation; carnitine synthesis; vitamin Bt biosynthesis; vitamin Bt biosynthetic process
Parent terms: is a amino-acid betaine biosynthetic process; is a carnitine metabolic process
